# PMC7884824-table3.xlsx-Sheet1-Table S3 List Of Known DM-related Genets Obtained From TCMIP V2 0 Databases DMPK

Organism: Homo sapiens
Source: Enrichr library Rummagene kinases
Set type: gene sets mined from supplementary tables of open-access papers
Resource: https://rummagene.com/

Genes (220):
PDPK2P, PRSS3, HBD, PBX1, PRSS3P2, EIF2AK3, PIK3R1, PDE8B, MT-ND6, CTRC, ACE, IGF1, CDH23, HNF4A, IL2RA, KCNJ11, KHK, GNAS, DNAJC3, POLG2, CAV1, HFE, HLA-DQB2, PPP1R3A, BRCA2,
STAT1, IER3IP1, AIP, HJV, PROK2, GJB4, CNBP, GCK, TAP1, FFAR1, ACE2, LEMD3, PNPLA2, HNF1B, MT-CO1, HLA-DRB1, NDP, IP6K1, CDKN2A, HNF1A, SARS2, GALR2, FOXP3, PRSS2, PALLD,
PON1, MT-CO3, TINF2, CDKAL1, UBR1, RRM2B, LIPE, HLA-DQA2, SLC19A2, PRKAR1A, MKKS, IAPP, GLIS3, LIPC, ATP2A2, SLC30A8, HAMP, RRAD, ELMO2, KDSR, RTEL1, PDK2, GCGR, HBA1, PDE11A,
HBB, PTF1A, PRKACA, HLA-DRB5, MT-ND1, HLA-DQA1, LRP6, GPR101, HMGA1, AGPAT2, HLA-DQB1, MLXIPL, ADRB3, INS, BBS4, TP53, LEP, SLC2A1, USB1, PDE4D, TTPA, COL6A1, SLC25A4, WFS1, SLC29A3,
ELN, ESRRA, BRCA1, PLTP, PLAGL1, CAVIN1, PDPK1, MBL2, GATA3, CP, GJB3, MTNR1B, CASR, LMF1, PTPN22, IL1RN, USP8, FFAR2, PEX6, PRSS1, MT-CYB, ADIPOQ, IRS1, PEA15, CFTR,
SHC1, SDCCAG8, HK2, KRAS, FXN, GJA1, HLA-DRB4, APOE, GATM, CTLA4, UCP3, NEUROD1, ZFP57, GAD2, VIPR2, ABCC8, PLIN1, TCF7L2, APOA5, CBLB, PPARG, PTGIR, DCAF17, POLD1, TWNK,
STAT3, INSR, POLG, NHP2, LHX1, SMAD4, IL6, CFLAR, GYS1, MT-ND5, PLA2G4A, HLA-DRB3, PARN, RETN, CAPN10, MGAM, CTC1, PTPN1, DPP4, ZFYVE26, PALB2, PRKCB, NSMCE2, WRN, ARMC5,
PYY3, GPD2, PDX1, MT-CO2, GPIHBP1, TNF, MAFA, NOP10, TERT, ZBTB20, CALCRL, PEX1, SPINK1, FOXC2, LMNA, WRAP53, POC1A, ITGA4, PYY, HMGA2, GATA6, BLK, GPR39, FOS, CISD2,
ATM, ENPP1, CTNS, SLC2A2, PAX4, IGF1R, SLC2A4, BBS1, BSCL2, AKT2, CPA1, PAX6, RFX6, UNC13B, AIRE, EIF2S3B, EIF2S3, XRCC4, HBA2, DKC1

Study: PMC7884824
